# RNF213-AS1

Organism: Homo sapiens
Source: Enrichr library lncHUB lncRNA Co-Expression
Set type: genes whose expression correlates most with the named gene across public RNA-seq samples
Resource: https://amp.pharm.mssm.edu/lnchub/

Genes (100):
ALMS1 ANKHD1 ANKHD1-EIF4EBP3 ANKRD17 ANKRD44 ANKRD61 APOL6 ARID2 ASH1L ASXL2 ATAD2B ATM ATXN7 BAZ2A BDP1 BIRC6 BLTP1 BLTP3A BOD1L1 BPTF BTAF1 CEP350 CNOT1 CSNK1G1 DDI2
DENND4C EP300 EP400 EPG5 GAPVD1 GNL3L GPATCH8 HELZ HUWE1 HYCC2 INO80D KANSL1 KMT2A KMT2C KMT2D LCOR MACF1 MAP3K2 MIDEAS MYCBP2 NCOR1 NF1 NSD1 OTUD4 PARP14
POMK PRR14L PRRC2C RAPGEF6 RBM12B RBM15 RBM33 RC3H1 RIC1 RNF111 RNF213 RREB1 SAMD9L SCAF11 SETX SLFN12L SMG1 SON SP1 SPG11 SRCAP STX17 TEP1 TET2 TMPPE
TNRC6B TRAPPC10 TRIP12 TSSK4 UBR4 USF3 USP24 USP34 VPS13B VPS13C WASHC4 XRN1 ZBED6 ZC3HAV1 ZFP91-CNTF ZFYVE26 ZNF236 ZNF417 ZNF460 ZNF611 ZNF805 ZNF808 ZNF81 ZNFX1 ZZEF1
